Organism: Homo sapiens
Source: Probes & Drugs

Targets (6):
- AURKA (aurora kinase A): inhibitor; drug target
- CDK1 (cyclin dependent kinase 1): inhibitor
- CDK2 (cyclin dependent kinase 2): inhibitor
- CDK4 (cyclin dependent kinase 4): inhibitor
- PRKCB (protein kinase C beta): biochemical pActivity 5.96
- PRKCG (protein kinase C gamma): biochemical pActivity 5.96

Compound: MKC-1
